Gene set: KMT2C
Species: Homo sapiens
Database: Harmonizome dataset Pathway Commons Protein-Protein Interactions
Description: lysine (K)-specific methyltransferase 2C. This gene is a member of the myeloid/lymphoid or mixed-lineage leukemia (MLL) family and encodes a nuclear protein with an AT hook DNA-binding domain, a DHHC-type zinc finger, six PHD-type zinc fingers, a SET domain, a post-SET domain and a RING-type zinc finger. This protein is a member of the ASC-2/NCOA6 complex (ASCOM), which possesses histone methylation activity and is involved in transcriptional coactivation. [provided by RefSeq, Jul 2008] (NCBI Entrez Gene Database, 58508)
Link: http://www.ncbi.nlm.nih.gov/gene/58508
Set type: interacting protein
Association: protein-protein associations from low-throughput or high-throughput protein-protein interaction data
Measurement: association by data aggregation

Genes (42):
- DYDC2 (DPY30 domain containing 2)
- LEO1 (LEO1 component of Paf1/RNA polymerase II complex)
- JUN (Jun proto-oncogene, AP-1 transcription factor subunit)
- AK1 (adenylate kinase 1)
- SYMPK (symplekin scaffold protein)
- PAGR1 (PAXIP1 associated glutamate rich protein 1)
- RBBP5 (RB binding protein 5, histone lysine methyltransferase complex subunit)
- PAXIP1 (PAX interacting protein 1)
- CPSF1 (cleavage and polyadenylation specific factor 1)
- H3-3A (H3.3 histone A)
- CSTF3 (cleavage stimulation factor subunit 3)
- WDR5 (WD repeat domain 5)
- KMT2A (lysine methyltransferase 2A)
- ASCL2 (achaete-scute family bHLH transcription factor 2)
- ASH2L (ASH2 like, histone lysine methyltransferase complex subunit)
- CXXC1 (CXXC finger protein 1)
- H3C15 (H3 clustered histone 15)
- KDM4B (lysine demethylase 4B)
- UBC (ubiquitin C)
- TUBA4A (tubulin alpha 4a)
- CSTF2 (cleavage stimulation factor subunit 2)
- DPY30 (dpy-30 histone methyltransferase complex regulatory subunit)
- SETD1A (SET domain containing 1A, histone lysine methyltransferase)
- MAPK14 (mitogen-activated protein kinase 14)
- KMT2D (lysine methyltransferase 2D)
- TSC22D1 (TSC22 domain family member 1)
- CDC73 (cell division cycle 73)
- TUBB (tubulin beta class I)
- ACTB (actin beta)
- KMT2B (lysine methyltransferase 2B)
- TP53 (tumor protein p53)
- UTY (ubiquitously transcribed tetratricopeptide repeat containing, Y-linked)
- HCFC1 (host cell factor C1)
- KDM6A (lysine demethylase 6A)
- SMARCB1 (SWI/SNF related BAF chromatin remodeling complex subunit B1)
- CTR9 (CTR9 component of Paf1/RNA polymerase II complex)
- NCOA6 (nuclear receptor coactivator 6)
- TP53BP1 (tumor protein p53 binding protein 1)
- WDR82 (WD repeat domain 82)
- ELAVL1 (ELAV like RNA binding protein 1)
- CPSF2 (cleavage and polyadenylation specific factor 2)
- FIP1L1 (factor interacting with PAPOLA and CPSF1)
